propranolol
Rattus norvegicus, DrugCentral

Targets (7):
- Adrb1 (adrenoceptor beta 1): pKi 8.52; gpcr
- Adrb2 (adrenoceptor beta 2): pKi 8.62; gpcr
- Adrb3 (adrenoceptor beta 3): pKi 8.62; gpcr
- Drd2 (dopamine receptor D2): pKi 4.89; gpcr
- Htr1a (5-hydroxytryptamine receptor 1A): pKi 7.05; gpcr
- Htr1b (5-hydroxytryptamine receptor 1B): pKi 7.3; gpcr
- Pgrmc1 (progesterone receptor membrane component 1): pKi 5.671; membrane receptor
